protein localization to cell cortex
Canis lupus familiaris, Gene Ontology annotations

A process in which a protein is transported to, or maintained in, the cell cortex.

Identifier: GO:0072697
Synonyms: protein localisation to cell cortex
Parent terms: is a protein localization to cell periphery
Aspect: biological process
Evidence codes: IEA electronic annotation

Genes annotated directly (2):
- EZR (ezrin): involved in, IEA
- ILK (integrin linked kinase): involved in, IEA
